Organism: Homo sapiens
Source: Enrichr library Rummagene transcription factors
Set type: gene sets mined from supplementary tables of open-access papers
Resource: https://rummagene.com/

Genes (28):
- MT2A (metallothionein 2A)
- ZW10 (zw10 kinetochore protein)
- ZCCHC3 (zinc finger CCHC-type containing 3)
- CORO1C (coronin 1C)
- JAG1 (jagged canonical Notch ligand 1)
- RAMACL (RNA guanine-7 methyltransferase activating subunit like)
- MAPRE1 (microtubule associated protein RP/EB family member 1)
- SIK1 (salt inducible kinase 1)
- MSRB3 (methionine sulfoxide reductase B3)
- ZDHHC18 (zDHHC palmitoyltransferase 18)
- G3BP2 (G3BP stress granule assembly factor 2)
- ACBD5 (acyl-CoA binding domain containing 5)
- GLIPR2 (GLI pathogenesis related 2)
- LDLR (low density lipoprotein receptor)
- FAM13A (family with sequence similarity 13 member A)
- QTMAN (queuosine-tRNA mannosyltransferase)
- ANXA6 (annexin A6)
- WBP4 (WW domain binding protein 4)
- CASP7 (caspase 7)
- VOPP1 (VOPP1 WW domain binding protein)
- ITGAV (integrin subunit alpha V)
- RAB23 (RAB23, member RAS oncogene family)
- GFPT1 (glutamine--fructose-6-phosphate transaminase 1)
- RAMAC (RNA guanine-7 methyltransferase activating subunit)
- MT1X (metallothionein 1X)
- KLF7 (KLF transcription factor 7)
- MPZL2 (myelin protein zero like 2)
- TMEM216 (transmembrane protein 216)

Gene set: PMC3634502-ijms-14-05633.pdf-3-TFDP2 TFDP2
Study: PMC3634502
